PE(22:5(4Z,7Z,10Z,13Z,16Z)/22:5(7Z,10Z,13Z,16Z,19Z))
Homo sapiens, Harmonizome dataset HMDB Metabolites of Enzymes

Link: http://www.hmdb.ca/metabolites/HMDB09638
Set type: metabolite
Association: protein-metabolite associations by manual literature curation
Measurement: association by literature curation

Genes (42):
ABHD4 ATP11A PLA2G5 PLA2G1B PLA2G4B PLA2G2D SELENOI PLA2G2E PLA2G2F NAPEPLD PEBP4 ATP10A PLD1 PLA2G6 ATP11C ATP9A ATP10D PLD4 PEMT PLA2G12B PLD2 ATP8B4 ATP8B3 ATP8A2 PLSCR3
ATP11B ATP8A1 PLSCR5 PEBP1 PLD3 ATP10B PISD PLSCR1 PLSCR4 PLA2G4A PLA2G10 ATP8B1 PLA2G3 PLTP CEPT1 PLSCR2 ATP8B2
